Organism: Mus musculus (genes given as human orthologs)
Source: Harmonizome dataset MPO Gene-Phenotype Associations
Set type: phenotype
Association: gene-phenotype associations from phenotyping studies of knockout mice
Measurement: association by various assays depending on phenotype

Genes (8):
MTSS1, SLC12A1, SLC2A9, SLC4A11, SLC5A2, STK39, TRPM7, UMOD

Set: abnormal urine magnesium level
any change in the amount of magnesium in the urine (Mammalian Phenotype Ontology, MP_0011434)
Link: http://www.informatics.jax.org/searches/Phat.cgi?id=MP:0011434
